# BCL6 mouse

Organism: Mus musculus
Source: Enrichr library TRRUST Transcription Factors 2019
Set type: curated targets of a transcription factor
Resource: https://www.grnpedia.org/trrust/

Genes (18):
Batf Bcl6 Cdkn1a Cdkn1b Cdkn2b Csf1r Gadd45a Gata3 Hdac7 Ifng Il17a Il9 Mir21a Myc Prdm1 Rorc Socs2 Tbx21
